# RFXANK (regulatory factor X associated ankyrin containing protein) (part 1 of 2)

Organism: Homo sapiens
Source: GTRD 20.06
Method: at least one ChIP-seq meta-cluster of the factor in the promoter, -1000 to +100 bp from the transcription start site

Bound genes (6104):
SRSF3, PLEKHA8, NR2F2-AS1, ORM1, WDR6, ALCAM, NUP93, TRMT10C, UBALD1, DDX1, ENSG00000253390, WDFY2, MRPL38, EXD2, RARS1, SLC30A10, NLN, RSBN1, ITFG1, MARK4, TIGD2, CLASRP, ENSG00000264772, MRPS7, ATRAID,
AC245014.3, CKAP2, ENSG00000256826, FAM222A-AS1, ZCCHC2, CDC40, TRIM15, ENSG00000271538, DYNC1I2, RBBP6, FAM43B, DCAF11, ENPP3, SON, ISG20, RNF115, SHCBP1, SSR2, BTBD19, KLHL42, USP34-DT, HARS2, UBE4A, AC053503.5, PRND,
CCDC192, ZNF337, LONP1, SLC25A16, AC004233.1, CNOT11, ENSG00000267110, TMEM51, BRF2, MCAT, ENSG00000255835, FRYL, GTF3C2-AS2, ICAM1, CBFA2T2, ELAC1, ENSG00000262099, ZNF410, HES6, PYCR2, NUP62, TRAM2-AS1, LASP1, R3HDM2-DT, SLC71A3P,
SLC1A5, NOMO3, ENSG00000268889, IQCH, RTTN, ZMYM5, NDST2, GRM2, ENSG00000279306, COPA, SEPTIN2, PRDX3, TAB2, NORAD, RRP8, RNU6-927P, TMEM147, NFKB2, ENSG00000266904, TDG, PTRH2, MYO19, MRPL50, COASY, ENSG00000267740,
PDSS2, SERPINB1, TADA2B, TXNDC17, RNU4-2, S100A16, ENSG00000004866, ZNRD2, AC092119.3, EIF1AD, RNU6-559P, DLD, APOB, COPS8-DT, VPS33B, ARFGEF3, RPL28, QKI, FAM20C, DNAJC9-AS1, ENSG00000206417, WDR36, CCDC57, ENSG00000260213, CDC23,
CYP20A1, ZWILCH, C1RL-AS1, RPL29, NEK1, ENSG00000280187, C8orf76, HBS1L, MOSMO, PRRC2A, ZNF225, KIF1C, MED25, GARS1, PSME3, ENSG00000271991, GAS2, FAM3B, DNAJA1, DHX8, ART4, PHLDA1, GNAI2, ZBTB11-AS1, SEPTIN9,
SLC16A3, DTWD1, EMG1-1, NDUFA10, POLR3C, RMI2, MT-TP, ZNF174, LOC127814295, PSMD8, ADAM22, EXD3, ENSG00000272896, PPIAP68, SELENOOLP, SKIC2, YBEY, NUAK2, FAM20A, AP3B2, IFT74, MISO1, CHMP1B, AC104662.2, IQSEC1,
ERAL1, REXO5, ENSA, SHB, HIF1A, CABLES1, CDK11A, CARMIL2, DNPH1, RCCD1, POLDIP3, CNBP, ARHGEF1, C14orf119, TRNP1, NUDT7, TPRG1L, FBXL6, EEF1D, IRF2, SLC38A1, AC242426.2, AL031848.1, PTPRN, ZNF658,
TMEM183A, EFL1, HLA-E, MED23, CINP, ENSG00000227671, ACACA, TJP3, SETX, TCP1, RNVU1-28, LINC02569, CCT8, SLC25A42, HLA-DPA1, ARFGAP1, POMT2, WBP1, LINC01547, TUBB2A, CROCCP2, CCDC15, TTC1, FUT8, MRPL16,
MIR7-3, ENSG00000229068, WIPI2, FAM220A, LYZ, USP42, DGLUCY, WWTR1, FYTTD1, SLC45A4, STX6, ZNF639, ZNF200, TRPC4AP, COXFA4, SNHG12, HOMEZ, POFUT2, RPS26P45, KRCC1, MRPL40, RPL21P43, ATOSB, MRPS18C, RAB31,
MIR1538, MIR618, GNPAT, ZNF8-DT, ELK4, ADD3, MMS22L, GADD45B, ZBTB38, DAG1, USP38, RNU2-63P, MBD1, TCF12, PARG, CDKL4, SNORA57, HSD17B6, SAFB2, RNF186, YARS1, INPP5J, ADAM17, GPBP1, POLR2C,
CREM, EDEM1, BAZ1B, STUB1-DT, FDXR, SLC35E2B, LINC02028, PSCA, ENSG00000251685, FAT1, ZNF430, PARN, PDLIM2, SCG3, PRKACA, DNASE1, SUCLA2, ENSG00000254929, ALG1, AL354892.1, SRSF2, RBBP8, RFX1, LINC03064, SELENOP,
EGLN2, MIR4309, HNRNPLL, UPP2-IT1, SNTB1, TTYH3, PLIN2, IDE, ENSG00000234233, GPRC5D-AS1, CBLL1, KDSR, SLC44A1, ATF4, SRP72P2, STEAP1, DAPK1, HERC5, HS3ST3B1, AGO2, RCHY1, AL358613.2, PRKN, ZBTB35, NLK,
LRRC49, NEMP1, RNASEH2C, KCTD7, MYCBP2, Z93930.2, HLA-DOB, PTGR2, SETD9, AC114271.1, GAREM1, ENSG00000139323, TGIF2-RAB5IF, SLC22A23, WDR45B, ARFGAP2, CTNNB1, ENSG00000262879, SNX21, RGS3, FBXO34, KANSL1-AS1, RUNDC1, DHRS13, AP3D1,
SHANK2, AC023906.3, DOHH, LINC02614, NFE2L2, ENTPD1, NFU1, AC091564.6, DNAH6, DDX6, DXO, TMEM126A, CAPG, NFKBIA, TRMU, SNX16, SCRN2, TRAK2, PDE4A, DIP2A, VAMP1, TADA1, AFG2B, LINC01607, OXSR1,
SNORA74C-1, NOS3, TIMMDC1, CSTF3-DT, ATP5MC2, DDX47, ARID1B, ERGIC2, HLA-C, RNU5E-1, AP2S1, ZNF84-DT, TCEA1, PPP1R8, ENSG00000258017, FAAH, SLC22A9, CCDC40, TYK2, LDLRAD4, RBBP9, ADH5, ARMC6, ENSG00000233203, ATN1,
ENSG00000228274, ENSG00000213204, UMPS, SH3BP1, BCAS2, AC091133.3, ZNF426, ABHD5, NOP53, ENSG00000260420, TAF12, CEACAM16-AS1, ENSG00000258957, ARHGEF26, C11orf98, DSE, LOC124900322, ACSL3, USP24, STXBP5L, ATIC, TTLL12, COQ5, STEAP3, ENSG00000250362,
SLC7A5, YIPF2, ENSG00000234928, OTUD6B-AS1, TTC23L, GXYLT1, DEXI, ARHGAP24, ACADVL, TIMM44, RILP, ATP5MC1, TBC1D16, PIGL, ENSG00000245958, TUBB3, COQ4, ERCC4, ZNF324, ACAP2, SPTAN1, BKGD, TMA16, FMNL3, SESN3,
EIF1, ENSG00000251151, FN3K, DCK, AL160313.1, ENSG00000215221, MAP4K5, VTI1B, ENSG00000213355, ENSG00000251357, ZNF133, SPG11, ELF1, SH3YL1, SCN3A, ZNF3, ETNK1-DT, ZNF219, AC012485.1, U2AF1L4, MRPS31P5, GTF3C6, MEST, ADAM15, SNORA13,
FOXRED1, ENSG00000158747, ACOT13, MIR6781, GTF2IP12, NSFL1C, ENSG00000260778, CFL2, KHDRBS3, TFCP2, C2, URB2, TMEM208, CCT7, EIF3H, GOT1-DT, TIMM29, RPL23AP7, GID4, NTHL1, SNORA60, BUD13, WDFY1, OAZ3, METTL2A,
ZNF843, RABL3, PDE4C, DGAT2-DT, TATDN2, TMEM101, TSNAX, TMED7-TICAM2, NOP14, DIXDC1, TRIM67, ARRDC3-AS1, LOC105372480, SEPTIN7, PRORSD1P, ENSG00000163156, TTI2, SEC24B, CHTF8, DDX3X, TTC39C, AVIL, ZC3H12A, ENSG00000228432, UPF1,
CSTF3, NFATC3, AC002310.2, MAP1LC3B, PSMD9, CCT4, GTF2H2C, SNORD3J, ANO9, EIF5B, TANK, SBK2, AL731577.2, POP1, USP43, EEF1E1, PNRC1-DT, VPS9D1, ALG11, AKAP1-DT, ZNF165, ENSG00000235010, FAM216A, CDIP1, SRP14,
HELQ, THADA, AC022098.4, PSD2-AS1, PRELID2, PPP1CC, PNRC2, SCRT1, HELB, RPS3, SNHG11, ZNF444, TTLL11, GTF3C3, ENSG00000257135, SOS2, ENSG00000239969, LOC100507562, MRPL27, SPTBN1, SESN1, ENSG00000273596, ENSG00000256514, NUMA1, EYA3,
ARFIP2, RGMB, GHR, MIR4754, USP3-AS1, RAD52, HSD17B12, LARP4B, DPY19L4, LINC01820, CTDSP1, BTN2A1, DCAF17, RUBCN, WDR81, ESD, ENSG00000200084, NLRX1, NFKBIZ, PPM1G, YTHDC1, PPIH, RNU7-1, RNU6-92P, ENSG00000229143,
BLOC1S3, TLCD1, PHKG2, TRIM23, AC005779.2, ENSG00000170919, LRR1, LCA5, CADM1, DNTTIP2, TOB2, JOSD1, DPH7, ENSG00000279886, AC090607.5, MYO1A, AL360012.1, ENSG00000232874, LOC124903567, DHX9, AP1G2, DERA, STARD3NL, MRPS21, LITATS1,
AC079305.1, CNNM2, HES4, ENSG00000230438, NGEF, ZNF490, MCRIP2, LINC00957, CLK3, GTF2A1-AS1, MFAP1, ENSG00000257921, CCND1, NPL, ZFP62, SPAG7, SYT5, GALK2, NARS1, AOPEP, MYH10, CCDC13, UBA2, NOL8, PSMC2,
GFPT1, DPM3, NQO2, ARHGEF18, ADA, GTF2E1, DHDDS, PLEKHH3, GUSBP1, PUS3, LCLAT1, CLK4, BMAL1, P4HB, RECQL, BRD10, EP400, RAI14, NGLY1, ABCC6P2, RNF20, AL356488.2, AMN, C1RL, DYNLT2,
ESRP2, FKBP3, PDE6D, GDF15, LINC01572, B9D2, TIMM10B, ACAA1, POLA2, BBIP1, ENSG00000220804, HIKESHI, LYSMD1, FUCA1, ANKRD65, CACNG2, LRRC4C, TMEM186, FAM43A, FHL1P1, LINC00216, KAT8, AC008440.3, ZNF184, FUBP1,
STAU1, RBPJ, RBM28, LOC100289230, PIK3C3, BABAM1, ARHGAP26, FOXN2, IRX3, EEF1AKMT2, SNORA24, RNVU1-26, C22orf46P, TIGD1, PLEKHG4, ENSG00000259060, RSAD2, UBALD2, EIF3J-DT, ZNF189, USP2-AS1, C4BPA, ZNF56P, NIPAL3, ENSG00000188365,
THAP10, LTBP4, MAGT1, E2F6, TRMT10B, ENSG00000264545, ZFAND2B, OSGEPL1, ZNF775-AS1, SRPRA, ANKRD17-DT, NOB1, ENDOG, RARA, RGS9BP, PUS1, ADPRS, TBL1X, ENSG00000260018, SRP54, FSD1, PIGU, GCAT, CLNS1A, MRPL2,
AC110769.2, ANAPC11, TIGD5, YJU2B, CORO1C, CORO2A, CBX5, ESYT2, TSPAN3, SEC31B, B4GAT1, ADK, ENSG00000267120, POLR2D, TM7SF3, RBM25, GGA2, PCGF3-AS1, RPS6KA3, RPLP0, BUD13-DT, ATPSCKMT, AC020656.1, TMED7, PDCD2L,
ENSG00000280671, PLA2G4D, GEMIN6, QTGAL, DNAJC27-AS1, CFAP54, DYNC2I1, CENPU, DBIL5P, FBXL12, ENSG00000273084, NCOA4, ARF3, SUDS3, ZNF384, CCDC25, ENSG00000225513, SNRPD2, ENSG00000258704, RPS24, GNE, ERN1, SCARB2, RBL2, FSAF1,
ZC2HC1C, WDR18, CCNG2, INAVA, KCNK12, GCN1, AC134043.2, HCG18, NSMCE3, MCPH1-DT, LRRC45, SUGCT, ENSG00000272562, OSBP, RHBDD2, LOC124905119, INTS6-AS1, ENSG00000260475, WIPI1, UBE2Q2P1, GORAB-AS1, HHEX, HLA-DRB1, UGGT2, HPR,
HMGXB3, MORN2, RNF44, C19orf53, TSC22D2, HERPUD2, MAEA, AL353622.2, YTHDF2, MEMO1, ENSG00000270177, SSTR5-AS1, TRAPPC11, POLE3, ARL4A, FARSA, ATAD5, AC009093.2, ENSG00000272677, CEP152, ZNF326, ATP6V0A2, ZNF14, IPO9-AS1, ENSG00000273571,
H2AC20, C5orf47, BCKDHB, ABCC12, CFAP36, RPS19, SARM1, LENG8, MED26, CERS6, MAP3K14, MRPS15, MROH1, ZKSCAN8, COL6A4P1, NKAIN1, TRMT10A, CAPNS1, FUT5, ENSG00000269139, KHSRP, GBX2-AS1, TDP2, SIX1, PCTP,
COG1, NEDD9, RBM18, ERICH1, POLR1F, SNX30, ABLIM3, TRIAP1, ENSG00000229931, RPL21, TXN2, FAH, AZIN1, MRPS2, ENKD1, RHOB, RIOX1, LOC124901582, THEM6, KYAT3, CISD1, SND1, ENSG00000269961, PIK3CA, SS18,
EGR1, NXT1, SUN2, TEKT1, SYNJ1, GTF2A1, CCZ1B, SLC2A9, AAAS, ENSG00000176124, ERF, OTUD7B, TUT1, ENSG00000197536, HNRNPUL2, IRF2BPL, EBNA1BP2, SS18L1, ENSG00000263307, EHD1, KPNB1-DT, DNAAF19, MSH5-SAPCD1, FCHSD2, EBAG9,
ESYT1, SPAG9, RN7SL346P, NCOA3, TMBIM1, LMBRD1, PTPN4, MIR22HG, RPL35A, PSMA3-AS1, ZNF556, RINT1, C5orf22, ENSG00000167774, NAF1, CHD1, ENSG00000111671, ENSG00000223745, ZNF280B, PI4K2A, NEMF, ENSG00000252192, PIM3, PDK4, MOCS1,
ENSG00000273171, BRD2, NECAP1, RNF126, VPS37D, BPHL, C19orf38, TMEM94, WWP2, RANBP3-DT, ZNF252P-AS1, H2BC8, COX14, CEBPB, SRP14-DT, ENSG00000111850, EXOSC5, ITGB2, DYNLL1, A2M, FXR2, AL392172.1, CENPP, RAB3C, SUB1,
TRAPPC9, NEDD4, MAGOH, PTK7, NPTX1, ATP13A1, ENSG00000278050, SNX30-DT, CRIM1-DT, KDM2A, SET, PLEKHM3, MYLIP, PALM3, YAF2, RWDD3-DT, AIP, KATNBL1, TBCC, SEC24C, ZNF292, SNORD34, PRKCI, PRKAB2, GLI2,
PNKD, DNAAF9, NEK7, IL6ST-DT, RLF, BTK, DUS1L, CFAP68, ERMARD, MIR1915, BUB1B, NAA16, ENSG00000116957, H2BC5, LINC01348, ASL, PSMD3, IGKV6D-41, IBTK, LRRC75B, SLC38A7, HACD1, DLX4, PRKD3, DERL2,
MAML1, ENSG00000235214, RELA, INO80B, AP2A2, TAOK3, ENSG00000280303, ENSG00000265451, AASS, AP002761.2, DAB2, ZNF224, YLPM1, KRIT1, MAPK1, ZNF554, DYM, SLC16A1, ENSG00000225727, ATAD2B, AC010336.2, VPS54, TSNAX-DT, FAIM, AKAP11,
GET1, SMAD7, ZNF225-AS1, TFB2M, SF3A3, SEC61G, ITPA, ENSG00000213228, EIF3E, BAHCC1, CDKN3, CATIP, AARS2, AC011005.4, SNRPF-DT, MORN5, GIGYF2, STAP2, ABR, TMEM179B, XTBD1, SLC7A6OS, ENSG00000186854, GPBP1L1, ZBED4,
TP53INP2, ENSG00000235084, PGGT1B, TTC23L-AS1, HTD2, ARHGAP19, ENSG00000242154, TP53I13, PCGF5, GYG2, ENSG00000279613, MALSU1, QTRT2, DYNC2H1, ELL, KIAA0753, COTL1, CCDC138, BSN-DT, MPDU1-AS1, BCL6, ZCCHC17, SMYD2, MXD3, MKKS,
BCAS4, LRMDA, AL513320.1, MMP23B, GLO1, PARP12, ENSG00000271443, RGS9, MAPK3, KAT14, HSPA8, ALG8, CCDC88C, IRF2-DT, DIDO1, NUTM2A-AS1, PTCH1, ALG3, HDDC3, C8orf82, RHCE, RNF139-DT, ACIN1, LIN52, ENSG00000228839,
ENSG00000158169, ZMIZ2, AKR7A2, ENSG00000258653, WASHC4, TSSC4, AKAIN1, SEC16A, CA2, HLA-DPB2, TIMM23, EPHB4, BCAS3, MIR3190, GFER, AC007991.3, SYF2, FBXO43, DNAAF6, EPB41L4B, PHKA2, DRC4, PITHD1, PFAS, CREBRF,
TPD52L2, DUS2, ANKRD34C-AS1, ENSG00000279063, DLX1, SMC4, POLR2J4, FO704657.1, SLC35E3, HLA-DMB, ENSG00000268643, ENSG00000283263, MRPS31, HMG20A, ST3GAL5, SCAMP5, SNRPC, SELENOK, ENSG00000225506, EVA1B, HPCAL1, LARGE2, NAA40, CCDC61, CDC37L1,
C1QTNF1-AS1, RCN1, MARCHF8, LOC100996660, ABHD17B, XKR9, ZFC3H1, SLC37A3, CMTR2, TRIM24, SNRPB2, NPPB, PLPP6, CALM1, RNU4ATAC, CHRAC1, TRA2B, ENSG00000272647, MTUS1-DT, MIR4525, GABARAPL1, RSPH1, ENSG00000224467, GAPDH, RAB6A,
HSPA6, PGAP2, AC092720.1, ST6GAL1, TBL2, CWF19L1, AC083843.2, DHX33, RPL22L1, CRYZL2P-SEC16B, ZNF202, AFF1, DNAJC3-DT, SYNDIG1L, TSLIG3C, MERTK, ZFYVE21, VPS36, MIR4500HG, ENSG00000226944, CASZ1, ZFP36L1, NKAPD1, DDX24, HSPA1A,
ZNF140, CCDC32, ZNF8, LINC01844, ENSG00000249673, ENSG00000270419, F7, ZNF23, ENSG00000223508, APRT, SLC68A1, LMBR1L, ERLIN2, MYH9, VAV3, HNRNPA1, TOR2A, PJA2, LINC01586, ATXN10, DYNLT2B, FOXA3, GSTCD, TBCB, ADGRG6,
INO80D, ATF6, ENSG00000197670, AP003119.3, CCDC102A, ENSG00000259424, SMG9, ZNF585A, FAHD2A, GNL2, SCARNA16, GEMIN7, Z98752.4, ENSG00000235910, HSPA5, MED15P9, ENSG00000267001, PLAUR, RFC1, PYCR3, LRRC23, IK, DNMT3B, NOXO1, GRIK4,
SH3D19, MAP3K12, HAT1, FANCM, ENSG00000259235, RAB1B, CDRT15P3, RPL15, CLINT1, D2HGDH, PSMA1, H2BC3, DNAJC27, CPAMD8, VTN, CYB5B, DYNC1H1, LRP10, ENSG00000271853, SYNRG, BRME1, MSL2, SH2B2, ANKRD11, ENSG00000247324,
PCNP, RLIM, CEP135, GRIN1, UBN1, AURKAIP1, EIF3F, WDR24, ENSG00000282836, RRP7BP, CLHC1, SERPINA10, C8orf33, DDB2, FAM185A, STK17A, ENSG00000176933, RPL27A, FKBP9, ECE2, MRPS17, PDSS1, CYBC1, CCN2, NBAS,
PCBP2, TDRD3, RNVU1-6, REPS1, AADACP1, AKR1A1, DDX55, TMCC2, CENPA, NEK5, RAB32, PARD6B, ZNF304, IER5, ST7-OT4, MIR17HG, EMC3, AC025165.4, ETV3, METTL17, SNORD43, LNCOC1, PRRC2C, AC068418.1, ANO3,
SKIDA1, GATAD2B, CDCA2, URGCP, SPRYD7, BANP, RNA5SP283, ERICH6, VMAC, LTO1, SEC14L1, MBD2, DBF4B, MDM4, TMEM268, RBM17, BRWD1, ENSG00000283635, ZFAS1, POGK, ACAT2, LINC03011, HCG25, C22orf39, LRRC51,
IMPDH2, AGL, TTC12, ENTPD4, TRIM47, DARS2, EMSY-DT, ENSG00000281010, BTG2, ENSG00000229947, ENSG00000196605, LSM14B, IFT52, ENSG00000272524, SFT2D1, NUF2, SLC25A33, MTA2, RPN1, NET1, CSKMT, COG2, HEATR3, FTCD, CDK2AP1,
SRCAP, TMEM65, TTC21B, IFRD2, AL034349.1, MAD1L1, XRN2, SLC38A10, KCTD3, ATP6V1C1, THTPA, ZSCAN32, DCAF8, HDIP1, MRPL21, TANGO2, RNF7, ENSG00000105889, STRADB, DNM2, SNRPB, ACAP3, SLC46A1, NKTR, DEPDC5,
HSD17B11, DRG2, CENPX, NINJ1, RANBP10, EMSY, LOC124901355, DCTD, POLR3D, FH, MOGAT2, KIFC3, ZNF44, PDPR, BAIAP2, ENSG00000258539, BCYRN1, CHMP2A, PHF20L1, METTL25, CAMKMT, ANKRD36, PSMB8, TMED10, RAD9B,
APOC3, WDR37, MYL6B, GINS2, MRPL33, MTSS2, ZNF286A, NUP153, COMTD1, LRIG2, ENSG00000124593, MED9, H3-3A, GAB1, HAUS6, SDHC, ENSG00000267002, ENSG00000224157, CCNG1, EGLN3, GART, SEC23IP, PHF5A, AC245014.1, HS3ST2,
AXIN2, CRELD1, NR1H3, ESPN, RPL4, RPL5, RANBP1, MAFG, EEF1A1, ENSG00000265818, INCENP, CYP51A1, AGAP3, TMEM238, FBRS, AL121906.1, NSL1, SLC13A5, VANGL2, MAP3K11, GARRE1, RIDA, PPP6C, ETNK1, RDH10-AS1,
FKBP2, SMARCC1, PLA2G15, POLRMT, BFAR, ENSG00000228293, DNAJC25, LURAP1L-AS1, NR6A1, NOL9, OSER1-DT, LINC01909, ARHGAP19-SLIT1, SIVA1, ENSG00000234688, ANXA2R-AS1, AZIN2, KIF3B, MPV17, ENSG00000203804, ENSG00000255966, TMEM181, MCM3AP, MTCL2, MRFAP1L1,
DPH2, FABP5P3, ENSG00000272645, HAPSTR1, PRPSAP2, FBXL20, TFEB, STX16, IFI30, UQCC6, UBB, IFIH1, STX8, ENSG00000267751, KCNIP2-AS1, PDRG1, CLIC4, MIR4515, HSPBP1, ADGRF3, CCT5, TAP2, ADH6, CPEB3, RPAIN,
ENSG00000280151, SLC25A39, HDGF, UTP3, RBCK1, PCID2, SLC35A3, PCK2, H2AX, ENSG00000187534, ENSG00000249216, DGAT1, RUSC2, COPS7B, ENSG00000253603, ZNF521, APOA1, OGA, EZH1, ENSG00000281501, RFT1, CCNDBP1, AC004803.1, MAP2K2, MLF1,
ELF2, TAOK2, CHSY1, POTEF, PPP2R5B, SPECC1-DT, ZNF451, ODF2, ETV2, RBX1, FBXO38, THAP4, ATP7B, ENSG00000272752, PARP4, ENSG00000197912, PDCD4, DDX51, DSTYK, PDS5A, IQCH-AS1, MAP4K3, TRIM26, HIP1, AL109945.1,
ID1, CMPK2, GATM, ENSG00000215447, YPEL3, TRAPPC6B, UTP23, TUBB, MBNL1, MAPK7, ZNF692-DT, ENSG00000279865, TLE6, ZFAND3, AP001437.1, ITGA2, PAQR8, GTPBP4, AC093620.1, DMTF1, CHN2, PPM1H, MAGI3, POLD4, CUL3,
SPRYD4, JPT1, SEC1P, PROX1, RNF40, PLCH1, RIF1, TOR4A, VPS18, ENSG00000272410, EFCAB7, PON3, AL160408.2, BNIP1, MRPL44, SCFD1, RBM42, ANGEL1, ADRM1, ST6GALNAC6, FRG1, TMEM141, APMAP, AADAT, SIKE1,
MRM3, TMEM218, ZBTB7A, CTR9, PRIM1, BTN3A2, NFYC, LOC124901405, ENSG00000257155, ENSG00000272822, ENSG00000258924, RPS21, LONRF1, CFLAR, UBFD1, ATF3, COPS2, SWT1, PKMYT1, AC008738.1, ENSG00000258285, EIF4EBP3, FAM91A1, NOL11, CCDC171,
CIT, FTH1, ASH2L, SLC35A1, BMS1, PUM2, RBP4, ENSG00000215878, FER, TGOLN2, SCGN, KIFC2, SPECC1L-ADORA2A, HOXC10, RPS3A, HEMK1, ERI3, MIR4645, DHCR24, PCNT, ZER1, ADGRA3, DZIP1, HPS1, DNLZ,
AC006449.6, ENSG00000264920, FDX2, ENSG00000226220, MADCAM1, LUC7L, PSMB4, AP001107.5, MIR4522, SLC61A1, GTF3C4, TMEM170A, PITPNA-AS1, TAFA5, DST, SPECC1, DNPEP-AS1, ENSG00000224505, ZNF107, NOP10, ZNF271P, STX18-AS1, ENSG00000226314, NUS1, CREB3L2,
MFGE8, LENG8-AS1, TSGA10, ELAC2, NCAPG, CCDC59, OSTC, SGCE, MTHFS, ENSG00000272741, ENSG00000259467, ETF1, SUOX, PPP2CA, MIR153-1, CTSA, RUNDC3A, MACO1, INTS5, SPATA20, AC118658.1, ENSG00000276089, PIH1D1, DIMT1, ALOX12P2,
SKI, KCNG3, CSF1R, PIP4P1, CFAP20, TARS2, RNPS1, ABCA5, CFAP52, SETD5, CNOT6, CCDC22, SRSF1, MBLAC2, RAB33B-AS1, MPV17L2, PNPLA8, RABGGTB, COPZ1, DHX34, EXOSC1, RAN, MED27, ERI1, PDP2,
AC004156.1, HUS1, EMC2, ZNF529, RRP7A, TPK1, GRM1, UBE2S, HDAC4-AS1, METTL8, ENSG00000258186, TM4SF5, MIR4479, RING1, GORASP2, ZNF561-AS1, AL008718.2, AC012358.3, SNORD13, ENSG00000232202, FAM228B, ZNF790-AS1, ZNF501, ENSG00000283352, WDSUB1,
SERF2, CALB2, AL139424.1, ACSF3, WDR55, RN7SL621P, F11R, RN7SKP175, SNRNP27, OSCP1, PPL, GOLT1B, NLRC5, DCUN1D2, TMEM63A, BHMT2, ENSG00000253695, FBXO31, AL139384.2, PKIB, PGK1, AK2, LIX1L-AS1, KDM1A, SH2D6,
SLC12A4, REXO4, METTL2B, LRCH4, STRIP2, ENSG00000242198, FIS1, CPT1B, LRP3, ENSG00000227589, ENSG00000277967, TAF3, RPL36, EHMT2, RPLP1, TTC9C, NUDT16, TGM2, F11, YIF1A, AC025048.1, SEC23B, TMEM39B, TCP11L2, ENSG00000245552,
SLC16A10, PDGFB, SP5, RNVU1-31, AGGF1, KAZALD1, LZTS3, AKR1B1, ENSG00000237601, CYB561D1, RPL21P42, LINC03009, CDK12, ZBTB41, ASXL2, AC111149.2, TSR3, GAA, SH3TC1, SMOX, CYP27A1, FGG, CDC16, ENSG00000238287, STOML1,
ENSG00000253552, CFAP99, TFRC, ENSG00000228043, MIIP, GRK4, ARRDC3, SAFB, SNHG8, SIK3, SMAD5, ZNF92, ZNF589, UACA, BAIAP2-DT, AGPS, LRRC71, MOB1B, PLAA, ENSG00000230695, AEBP2, AC233280.1, PSME3IP1, MTERF4, ZNF181,
AL158835.2, CHIT1, DNAH2, RNF213-AS1, IFITM2, HDAC5, MRPL4, C15orf61, DEDD, AL645608.1, ZNF19, TPST1, RPL22, RSU1, STXBP3, ARHGEF17, LYPLA1, BAK1, HDAC4, MAMSTR, ENSG00000184220, PTGES3L, SNORD46, ENSG00000226580, NKIRAS1,
TRIM28, AC040914.1, ENSG00000274322, COQ8A, B9D1, NPHP4, PSMD11, XBP1, SHBG, MAP3K13, C12orf76, AC093627.3, ATF6B, AC074032.1, AC137630.3, ZBED3-AS1, KLHL21, PREPL, SLC11A2, AGK, PIM1, PNRC1, ATG14, G2E3, VTA1,
ELOVL3, COA5, RPS20, AP002761.4, TBC1D10A, JPX, GMPS, USPL1, CEP120, AKAP10, NDUFB3, ENSG00000270876, UTP11, C1QTNF1, TMEM161B-DT, DIP2B, ARG2, DNAJC1, CKAP2-DT, RNVU1-24, FRG1BP, WDR11-DT, DOCK6, CPVL, IGFL4,
AL359182.1, IRF1, DROSHA, ENSG00000228175, CIPC, DLC1, ABCC10, ITIH4, ZNF593, CENPE, GK5, TARS3, LOC105371789, COX7A2L, LAMP1, AP003419.3, BCDIN3D-AS1, SLC39A9, TMX3, AURKA, MAGOH-DT, ATP5F1B, METAP2, P2RX6, C1GALT1,
KCNH6, SIX5, RSBN1L, WSB2, DOCK4, MRPL14, OTUD6B, XRCC1, TSSK3, SAMD10, ENC1, SNAPC4, SPON2, ANXA9, C3, ANKFY1, HEATR5A-DT, HSP90B1, TAF13, ECSIT, ENSG00000282804, SRSF11, CDC25A, PRMT5, ZNF787,
AC018761.2, ZNF20, USP15, SPACA5, AC008572.1, KCNC1, ENSG00000260170, CYB561A3, VPS13B-DT, ZDHHC18, VTRNA1-2, USE1, ZGRF1, LINC01271, ADSL, KLC4, INTS15, PGRMC2, TCAM1P, RPS15, AC008764.6, KAT6A, RPL35, TMEM30A-DT, EPAS1,
ENSG00000246889, DPF1, ANKHD1-EIF4EBP3, GPS2, DNAJB14, GLS2, SERGEF, H3C4, TMT1B, ZNF280D, PCLAF, LYPLA2, SENP2, CSNK1A1, FAAP24, KANSL1, STRIP1, TIMCC, WDR47, SF3A1, ASB1, RHOA, NAT10, STK25, ARAP1,
NOL10, PARVG, POLG2, SCUBE1, PSMB2, ENSG00000257878, ANKRD34A, GAMT, NSA2, NOC4L, NBR2, NRAV, MIR449C, COMMD3, CCDC102B, KLF10, TTI1, TRAF3IP2-AS1, AL139807.1, RWDD4, NDRG4, MRPL55, PPCS, PMPCA, ENSG00000231294,
ENSG00000120341, SH3BP5L, CACNB1, MIF4GD, CDC37, MAPT, ZSCAN31, RTKN2, TSPEAR-AS1, SHMT1, ABCC5, BACC1, NUFIP1, CLTB, SLC33A1, TDRD7, CDK5RAP3, ENSG00000213888, SAT2, GATA4, CENPH, EDA, ATXN2L, CTU1, CHML,
SEZ6, ACP2, H3C7, RN7SL3, NR1D2, AP000347.2, CARD19, ENSG00000204053, PDLIM5, SRC, ENSG00000223509, COX5A, GZF1, TTR, BICD1, TOM1L2, DLG1, BTBD3, ZBED3, ANKRD9, HCG15, SFXN2, TPP2, HERPUD1, LINC00467,
MTCH2, ACVR1C, DDX41, MIR7845, ENSG00000267676, CRYZL2P, TMEM41A, STC2, PTBP1, CHLSN, ENSG00000246250, TSPYL2, CERS2, TNFRSF10B, MATCAP2, HYCC2, PSMD2, DNAJA2, BTF3L4, HOOK2, SEMA4B, CENPS, DHX36, LINC00680, SLX4IP,
MNAT1, AC019103.1, SRD5A3, MIR3913-1, AL592494.2, ENSG00000261717, TMEM191B, NME1-NME2, ENSG00000223473, JUNB, RPL37, KDM3B, RPL34, CBX1, BACE1, PACRGL, ANKRD40, ZNRF2, MCL1, AC002470.1, AC104564.3, ENSG00000172014, OSER1, EFNA4-EFNA3, ENSG00000229388,
PGBD5, ENSG00000266955, VPS37A, THEM4, LINC01730, ADCK5, LMAN1, ENSG00000244619, PDXP-DT, EDRF1, SPEF1, SLC9B1, BZW1, PFKL, NLE1, AC135050.5, VMP1, EMX1, PGP, UBXN7, IAH1, RALB, CLCN7, GBX2, VSNL1,
GSX1, ACAD11, BSG, ENSG00000272772, GNPTG, NEK11, AL355297.2, SDHAF3, MIR3180-4, CNPPD1, SRSF7, NECAB3, ACSL6-AS1, JUND, LIMD1, CDC6, NDUFV1, CDH24, ENSG00000267335, ACKR4, CHP1, ENSG00000276805, ATM, SNHG5, MXI1,
VIRMA-DT, MYOM3, CALCOCO1, BTG2-DT, ENSG00000256594, C7orf25, TAF1D, TMEM97, EIF2S2, EXOC2, RAD9A, LINC00339, TCF7L2, LINC02980, AKR1C1, C2orf42, ABT1, INKA2-AS1, ZNF12, MRPS14, TOR1A, IDUA, C2orf92, LOC122526780, TREX1,
LOX, TBX2, DDX60L, ALDH4A1, IGF2BP1, NUFIP2, BBS5, GUSBP11, ZMAT3, MIR300, ENY2, EXOC3L4, ENSG00000267340, ZNF277, DRC9, TF, ENSG00000176700, KCTD11, ENSG00000250222, GNB1, FIRRM, RAD21L1, MRRF, CHPF2, SFT2D2,
FOXA1, ENSG00000255992, ANKHD1, DISP3, WSB1, ICE2, RSL24D1, IFT54, MUS81, FAHD1, USP45, ABCB10, CSNK1D, TMEM179, ATXN1, DDIAS, METTL6, IER2, IPO9, CCDC191, AL160035.1, KMT2B, ADO, TMEM254, S100PBP,
CDKN2B, IFT22, LOC101929270, AL355001.2, DMTF1-AS1, ENSG00000279901, TTL, FOXRED2, ZNF692, ENSG00000238279, ZFAND4, FADD, RALY, RPTOR, APPL1, RAD18, GLOD4, NIBAN3, ZNF335, AC008686.1, MIR3142HG, VMA12, PPP1R3C, CHILL1, PXT1,
ATP5MC3, ATL1, TOM1L1, RPS27, HRH3, KBTBD7, VTRNA1-3, TRABD-AS1, OPRM1, MIR548H2, FRS3, ANKRD23, TMBIM6, CRTC1, ENSG00000255517, ENSG00000272086, TARBP2, VSIG10, ZC3H18, IL17RB, FASTKD1, HACD3, SEC61A1, UTP4, MCM8-AS1,
SEMA4F, ISOC2, PHF1, RN7SL2, ARPC5L, NAGA, BDNF-AS, UFSP1, VWA8, TSPAN1, ALDOA, ENSG00000223725, ATG4B, EIF4A1, AP3M1, PSMB9, ESF1, TULP3, LINC02482, FOXO3, GET3, ENSG00000237655, ENSG00000262445, INO80B-WBP1, EFHC1,
USP4, CCNY, PURB, COL1A1, AC015802.4, ST3GAL6, PURPL, ANKRD2, SLC39A3, ARNT, RNASE4, HPS5, MAPK14, SREK1, HIPK1, AC108134.2, DDOST, ZNF84, AP1B1, DRC3, SNTB2, PHB2, CLASP2, PIBF1, ENSG00000255104,
OGFOD3, PPM1A, ENSG00000261147, FRG1HP, SMIM12, SORL1, TEDC1, TPM3, EMC4, RPL23AP21, DNASE1L1, OXSM, ARMC9, NSUN5, TP53INP1, HIST1H3B, CAPRIN1, TRIM25, PIK3IP1, MRPS23, PCBP1-AS1, LOC124902453, H1-2, ENSG00000227036, MAFA,
ZSCAN12, FAM227B, NAA15, STRN4, WWTR1-AS1, ENSG00000242073, GIPC1, PEX3, ATP5MF, AL133396.2, NQO1, GFM1, UBE2V1, BAP1, FZD5, ENSG00000228327, GALT, GSDMD, ENSG00000279446, GGACT, ALDH1B1, TCEANC2, AC013546.1, KCNQ1OT1, ZNF252P,
ZNF596, IRS1, TSC22D1, DPP9, SNAPC3, PEX11A, NUBPL, UBE2F-SCLY, ENSG00000279212, SATB2, TSR1, ENSG00000272916, VAMP2, DRAP1, LOC101927702, ENSG00000273154, NPHP3-ACAD11, MAP4K1, BRSK2, MARK3, KLF6, EEPD1, ZC3H7A, MCM7, SYBU,
WASHC2A, PIF1, ENSG00000256030, CCDC34, RPS11, MRPL34, NDUFB10, LIMCH1, PWP2, MCEE, RER1, WHR1, ZNF714, HNRNPDL, ENSG00000276116, CDK5RAP1, C19orf73, FBXW8, ENSG00000231154, SAP30L, TSPAN31, ENSG00000215067, SLC66A1, PANK1, HJV,
EMG1, GPHN, ENSG00000226747, PTP4A2, MTHFSD, PCCB, RNF146, PLEKHM1, ENSG00000279283, GOLPH3L, ZNF329, ARMC2, ZBED5-AS1, WNK4, RRBP1, PSMC4, ATP5MF-PTCD1, TRMT112, ENSG00000248101, HBP1, GAS2L1, WASHC2FP, SLC25A28, ENSG00000253445, CUL7,
BECN1, LINC00933, NRSN2-AS1, NDUFA11, WDR70, MTDH, CYLD, SPMIP6, SPRY4, CDC20-DT, DIABLO, KLHDC4, DDX11L5, ESCO1, TSLIG3B, DNMT3A, TBC1D8, TUFM, TOMM40, ENSG00000225640, GINS3, SPOPL, HLCS, VPS72, ZSWIM4,
TACC2, BRMS1, DLX6, ARHGEF26-AS1, AGPS-DT, BLOC1S6, NEU1, CYB5D2, UROD, AKR1D1, IDH3B, CDR2, ENSG00000275784, HNRNPU, ENSG00000263934, ENSG00000152926, VGF, SQSTM1, TTC33, RPSA, LINC00242, CHEK1, GADD45A, ODC1, SHLD3,
ZNF668, CNOT7, EAPP, RNA5SP60, AC021594.2, ENSG00000267385, EFTUD2, SLC9A3-OT1, VIRMA, TIMM17A, TRBV8-1, CIRBP, RANBP3, PPP1R15A, HCG27, SEH1L, ENSG00000198211, LOC105369167, LGALSL, AP1AR, COX11, FCF1, SELENBP1, SERPINA6, TMED1,
TOP3B, TMEM232, ADNP, RPL13P5, TMEM59, VWA8-AS1, PRPF3, MVB12B, VPS33A, DNER, ADRA1A, RPS28, FUZ, FOXJ3, RPH3A, NFIL3, FGL1, MIR320A, KIAA1217, CARNMT1, STAG2, AL023803.3, CCDC150, TEX264, MIR5093,
SCP2, ZNF792, TCEA2, AC084018.1, MAGOHB, ENSG00000272438, MRPS18B, ENSG00000256861, CD99, IRF2BP1, Z93241.1, VCP, ATP11B, GORAB, AC020978.4, KHDRBS1, IDI1, RPS27A, RPL14, CTNNBL1, IQCE, GPHRA, H2BC21, ATPAF2, RBM15B,
SDF2L1, TLCD3B, TMA7, SGSM2, UBXN4, ELMOD2, BTN2A3P, TGFBR3, SLC39A11, RNU12, TUBGCP6, USP34, RNF216P1, MSMO1, NDE1, G6PC3, GPR158, TMEM167A, PARGP1, ZNF747, KBTBD4, PCLO, PGBD4, SNAP25-AS1, TVP23C,
TRAM2, DEK, TLE3, ALYREF, ABCC6, MORF4L2, TAF4, AGFG1, TSR2, ARL6IP5, NOL6, AC108751.4, CPSF6, PRUNE2, SMIM15, ZDHHC4, LOC101928893, IKZF5, CKS2, HNRNPF, TVP23C-CDRT4, HLA-DRB5, AC092143.2, MIF4GD-DT, PSMG4,
PARP16, SHC2, CERCAM, ISCU, MAFB, ETV5, ZNF566-AS1, PELI1, EIF2B4, HEXA-AS1, COA3, ADAT2, SMARCD2, ATXN1L, RUBCNL, ASAP2, GTF2H1, C17orf75, DLEU2, AC124276.1, RRN3, CEP57L1, LDHD, TSC2, METTL15,
ENSG00000261348, QPCTL, NBPF11, GDPGP1, LIN7C, SECISBP2, CFAP184, ENSG00000196096, TMEM50B, MLF2, PDZK1IP1, ZNF254, MAN1A2, AP4M1, NAIF1, LSM8, TBL3, NDUFS3, ETAA1, TMEM135, RNF207, VPS28, TMEM9, ZNF800, RAB37,
ZNF300, MARF1, CAMTA1, U91324.1, POU3F1, RPL36A-HNRNPH2, FOXA2, AC243585.2, CD74, ENSG00000272502, ENSG00000258665, ENSG00000232504, ERBIN, GABPA, ENSG00000250264, SERPINA1, EEF1AKMT3, GOLGA7, C1GALT1C1L, FBXL18, TSC22D4, TMEM138, BOK, RNF122, G3BP1,
IKZF3, TRUB2, LRP1, AC010719.1, CABLES2, KIF9, SMURF1, TUBGCP3, HGD, HAAO, NADK2, RMDN2, TMED3, LOC102723305, AL627171.1, RACGAP1, PITPNB, TXNIP, RNF14, ENSG00000260714, SPHK1, SMAP2, ARID5A, KATNB1, AL035420.3,
CARHSP1, SEPTIN7-DT, HNRNPD, CEP164, DBP, HPD, MLEC, SERINC1, TNNT1, LINC01600, ZFAND2A, UBE2D2, COX17, TMED9, RFK, RAB29, ZNF432, NOC3L, TNPO2, CREB1, ATMIN, ENSG00000227014, SEC13, ATP5MK, MSI2,
PTPN23, TM4SF19-AS1, ANO10, H6PD, SDCBP2, HLA-DQB1, TRIM74, RAB3GAP1, AC009133.4, ENSG00000270562, SPATS2, ENSG00000214900, PPP1R37, ZNF142, ZNF91, WEE2-AS1, PNO1, POC1A, MTMR2, APBB2, ZNF223, TPRKB, HMGB1, TIGD6, DAGLB,
SNRNP40, IL5, SEPTIN7P9, STRN, CCR10, CENPT, CEP89, ATAD2, ENSG00000255139, NUDC, PET117, TNNC2, FASN, AC087239.1, EIF6, NOP58, MCM10, TMSB10, AC010319.3, GYS1, DVL2, AC005288.1, CDKN1A, ATOH8, WIZ,
OBSL1, SAE1, NMT1, RRAGC-DT, FANCL, ADH4, LOC388282, ENSG00000247317, SH3BP2, CNNM3, RAB40B, DDX27, ENSG00000267552, EDC4, PKP2, PEX14, ENSG00000280357, COQ6, SEC62, UBLCP1, PPP2R5C, CSTF1, TRIM69, RBMX, TAFA2,
SUPT20H, KPNA4, GINS1, POLR2M, RHOT2, ABHD12, ABCD4, MTHFD1L, AATBC, RUSF1, ASPHD1, ZBTB9, TXNDC9, ENSG00000258311, PRR4, MAP3K8, ACO2, AC079447.1, TEX48, TMEM37, SNORD49A, ARL5A, ENSG00000171570, SNORD59A, CACNB3,
MAFF, IPO5, COX6B1, ENSG00000141979, SPG21, NDUFA7, HEXD, BTN3A1, PTEN, ZBTB17, SLC41A3-AS1, LINC01126, ENSG00000245526, ALG5, SLC6A12, FBXO21, LDAH, CCDC186, NPTN, MRPL3, SLC25A20, ITGA7, ACBD4, ARMH3, IRF2BP2,
LINC00112, ENSG00000226419, ENSG00000283245, EFR3A, CAD, ENSG00000247199, SDK2, RPL11, UBQLN4, NOL7, POLR2J3-UPK3BL2, NEDD4L, B3GALT9, AC006238.1, JRKL, PUM1, VRK1, ENSG00000242797, CEP162, PINK1, ZBTB12, ENSG00000220412, ENSG00000230091, TGIF2, MIPEPP3,
GNAL, MAPRE2, PLXDC1, IFTAP, CNIH2, STARD3, B2M, PARP1, SOX9-AS1, SLC30A6, MIR5588, TIMM21, FSIP2, LINC00479, ENSG00000249898, ATP6V1D, NSG2, FAM184A, RNF26, INTS12, ENSG00000243243, SMPD4BP, CENPS-CORT, SNAI3-AS1, NANS,
SIPA1L3, HSP90AA1, SRCIN1, CBL, PPAT, HK2-DT, GDPD2, MIR3199-2, ENSG00000205794, PSMB3, STXBP2, RNF130, CCDC51, DNAJC11, ZNF217, MIR3181, UBA1, H2AC17, ENSG00000237436, GFUS, CDNF, SLC27A2, CAST, NCKAP5L, DAGLA
